mmu-miR-8095
Mus musculus, DIANA-TarBase v9

Targets supported by HITS-CLIP (7):
Hipk3 Hmgcr Zfp800 Bend4 Nme1 Nme1-nme2 Dyrk1a
